Mammary Carcinoma, Human
Homo sapiens, DisGeNET, all sources

UMLS: C4704874
Class: Neoplastic Process

Score 0.3 or more (525):
TP53, MMP1, ZNF366, ERBB2, ESR1, DDIT3, EGF, EGFR, MMP2, PAEP, CXCL12, ARTN, HPSE, NAT2, ABL1, ACHE, ACTA2, ACVR1, ADAM10, ADAR, PARP1, AFP, JAG1, AHR, AKT1,
AKT2, ALDOA, ALK, NUDT2, BIRC2, BIRC5, APRT, AR, ARAF, AREG, ARF1, ARHGDIA, ATM, ATP7B, BAG1, BARD1, BAX, BCHE, CCND1, BCL2, BCL2A1, BMP2, BMP4, BMPR2, BRCA1,
BRCA2, C1QBP, CASP7, CASP8, CAT, CAV1, CCNE1, CCNH, CD40, CD74, CDA, CDH1, CDH2, CDH5, CDKN1B, CDKN2A, CENPF, CFL1, CHEK1, CLIC1, CNR2, COL7A1, COMT, CLDN4, CPT1A,
CRHR1, CSF1, CSF1R, CSF2, CSF3, CST6, CTNNB1, CYP1A1, CYP1B1, CYP2D6, CYP3A4, CYP17A1, CYP19A1, CYP24A1, DES, DHFR, NQO1, DIO3, DNMT1, DNMT3A, DNMT3B, DPYD, DSC3, E2F1, LPAR1,
EDNRB, EEF1B2, EEF2, EFNA1, ELK3, ENO1, EP300, EPHB4, EPOR, NR2F6, ERBB3, FBL, ESR2, ESRRA, ETS2, ETV4, MECOM, EZH2, F3, FABP7, FASN, EFEMP1, FGF3, FGF4, FGF10,
FGFR1, FGFR2, FHL2, FOXM1, FLNA, FLT1, FN1, FOS, MTOR, GDF10, GJA1, GNAI2, GPI, GPER1, GPX1, GPX2, GPX4, GRB7, GRIK2, CXCL2, CXCL3, GSTP1, GUCY1A2, GZMB, H1-2,
H2AX, HADHB, NRG1, HHEX, HIC1, HIF1A, HMMR, HMOX1, FOXA1, HNRNPK, HNRNPL, HOXB9, HOXD11, HP, HRAS, HRG, HES1, HSPA1B, HSP90AA1, IBSP, IFNB1, IFNG, IGBP1, IGF1, IGF1R,
IGFBP5, IGFBP7, IL1B, IL6, CXCL8, IL10, IDO1, EIF6, JAG2, JUN, KCNH1, KDR, KIT, KRAS, KRT5, KRT8, KRT14, KRT18, STMN1, LDHB, LEP, LEPR, LLGL2, LLGL1, LOXL2,
LSP1, MAL, MAN2C1, MDM2, MDM4, MEIS1, MAP3K1, MFGE8, MIF, CXCL9, MKI67, MME, MMP3, MMP9, MMP14, ABCC1, MST1, MT3, MTHFR, MTR, MYH9, PPP1R12B, NDUFS3, NFKBIA, NMBR,
NQO2, NOS2, NOS3, NOTCH1, NOTCH2, NOTCH3, NOTCH4, NRCAM, YBX1, ROR1, SLC67A1, SERPINB2, PAK1, PDE2A, PDGFA, PDPK1, PDZK1, PGR, ABCB1, PHB1, SERPINB5, PIK3CA, PIM1, PIN1, PLA2G4A,
MAP2K7, KLK10, PTEN, PTGS1, PTGS2, PTHLH, PTPRD, NECTIN2, RAD51, RAD51C, RAD51B, RAF1, RARA, RARB, RB1, RBM3, RECQL, RELA, RGS2, RPL23A, RPL31, RPLP2, RPS4X, RPS6, RPS6KB2,
RPS7, RPS8, RRAD, RXRB, CCL20, SFRP1, SFRP2, SFRP5, SHMT1, SIM1, SLC2A1, SLC2A2, SLC2A5, SLC5A5, SNAI2, SNAI1, SNCG, SOD2, SPP1, SRC, SREBF2, STAT3, STAT5A, AURKA, SULT1A1,
TBX3, ZEB1, TERT, TFAP2A, NR2F1, TFRC, TGM2, THBS1, ICAM5, TLE3, TNF, TOP2A, TP53BP1, TP53BP2, TP73, TXN, TYMS, UPK1B, UMPS, VDR, VEGFB, VEGFC, VIM, NSD2, WNT10B,
WT1, XRCC2, XRCC3, DAP3, CXCR4, DEK, TFPI2, CUL5, KMT2D, NCOA3, NRIP1, BAP1, H2BC4, BCAR3, RAD54L, PPM1D, ELP1, STC2, NCOA1, TNFSF10, PER3, SYNJ2, EIF2S2, PRC1, CLDN1,
SLC16A3, SLC28A1, EXO1, REPS2, ABCG2, THEMIS2, ADAMTS1, H6PD, APOBEC3B, AKAP12, NCOR1, TCL1B, ZNF432, STARD8, MRPL19, RB1CC1, ZEB2, ZC3H11A, LRRC37A, MED12, TANK, HNRNPR, APC2, TNIP1, TUBB3,
NDRG1, YAP1, GPNMB, FST, HOXB13, NCOA2, UBD, LAMTOR5, AGR2, SLCO1B1, LBX1, IL24, B4GAT1, UBE2C, DEPP1, BTN3A2, NISCH, CHEK2, ZNF365, DKK1, CCT5, KLHDC10, EPB41L3, JMJD6, VPS39,
SYNE1, COTL1, SIRT1, HEY1, HEY2, CADM1, SLC39A6, SETBP1, RIBC2, PHGDH, HEYL, PABPC1, CLUL1, RNF115, TOX3, DLL1, MRPS28, MRPL13, SETD2, ITSN2, FOXP3, MRPS7, ANGPTL4, LEF1, EVL,
MRPS23, WWOX, DLL4, RMND1, ELP3, FBXW7, TRERF1, PCDHGB6, CMC2, MRPS22, EMSY, GALNT16, ARRDC3, ZSWIM5, LGR6, TRMT11, RIC8A, FKBPL, MRPL9, FTO, DYNC2H1, PALB2, MED28, ADAM33, LIMD2,
SLC2A10, ATG10, BRIP1, L3MBTL3, TMEM25, RSPO3, H2BC12, CTU1, MACIR, RCCD1, ALKBH8, MTDH, ATP6AP1L, LDHAL6B, FOXQ1, LRRC3B, KLHDC7A, FLACC1, METTL6, SPATA18, PPARGC1B, UBLCP1, CD109, RALYL, TAFA4,
FGD5, NOP9, DTX3, NUDT17, APOBEC3A, NSUN6, RNF182, STXBP4, SNX32, H19, ANKRD34A, ZNF404, SLC10A6, CTU2, MALAT1, LINC00671, PLEKHD1, BCAR4, HAPLN4, MIR101-2, MIR10A, MIR10B, MIR126, MIR127, MIR132,
MIR141, MIR145, MIR146A, MIR152, MIR200B, MIR200C, MIR205, MIR206, MIR214, MIR221, MIR222, MIR24-2, MIR29A, MIR301A, MIR342, MIR345, LRRC37A2, MIR31HG, MIR429, MIR489, KANSL1-AS1, MNX1-AS1, NORAD, ZNF667-AS1, OCLN

Score 0.1 to 0.3 (2):
TP63, PRSS46P

Score below 0.1, mostly text-mined (18):
- CD44 (CD44 molecule (IN blood group))
- CDK1 (cyclin dependent kinase 1)
- FGF1 (fibroblast growth factor 1)
- GH1 (growth hormone 1)
- NME1 (NME/NM23 nucleoside diphosphate kinase 1)
- SLC6A3 (solute carrier family 6 member 3)
- TFF3 (trefoil factor 3)
- TGFA (transforming growth factor alpha)
- TGFB1 (transforming growth factor beta 1)
- TIMP1 (TIMP metallopeptidase inhibitor 1)
- WNT7B (Wnt family member 7B)
- LTBP4 (latent transforming growth factor beta binding protein 4)
- ADAM15 (ADAM metallopeptidase domain 15)
- CCNE2 (cyclin E2)
- TRIM33 (tripartite motif containing 33)
- MTFMT (mitochondrial methionyl-tRNA formyltransferase)
- SLCO6A1 (solute carrier organic anion transporter family member 6A1)
- GSTK1 (glutathione S-transferase kappa 1)
